Gene set: Defective CSF2RB causes SMDP5
Species: Homo sapiens
Database: Harmonizome dataset Reactome Pathways 2024
Link: https://reactome.org/PathwayBrowser/#/R-HSA-5688849
Set type: pathway
Association: protein-pathway associations from curated pathways
Measurement: association by literature curation

Genes (7):
- CSF2RA (colony stimulating factor 2 receptor subunit alpha)
- CSF2RB (colony stimulating factor 2 receptor subunit beta)
- SFTPA1 (surfactant protein A1)
- SFTPA2 (surfactant protein A2)
- SFTPB (surfactant protein B)
- SFTPC (surfactant protein C)
- SFTPD (surfactant protein D)
